# PMC6021240-oncotarget-09-27605-s009.xlsx-Sheet1-ESRRA ESRRA

Organism: Homo sapiens
Source: Enrichr library Rummagene transcription factors
Set type: gene sets mined from supplementary tables of open-access papers
Resource: https://rummagene.com/

Genes (73):
- ABCA2 (ATP binding cassette subfamily A member 2)
- AEBP1 (AE binding protein 1)
- AGO2 (argonaute RISC catalytic component 2)
- ATP6V1H (ATPase H+ transporting V1 subunit H)
- CCND3 (cyclin D3)
- CDA (cytidine deaminase)
- CDK4 (cyclin dependent kinase 4)
- CLU (clusterin)
- COL11A2 (collagen type XI alpha 2 chain)
- CXCR4 (C-X-C motif chemokine receptor 4)
- E2F1 (E2F transcription factor 1)
- EIF4A2 (eukaryotic translation initiation factor 4A2)
- ERBB3 (erb-b2 receptor tyrosine kinase 3)
- FGF11 (fibroblast growth factor 11)
- FGF21 (fibroblast growth factor 21)
- GAPDH (glyceraldehyde-3-phosphate dehydrogenase)
- GATA1 (GATA binding protein 1)
- GEM (GTP binding protein overexpressed in skeletal muscle)
- GYPC (glycophorin C (Gerbich blood group))
- HADHB (hydroxyacyl-CoA dehydrogenase trifunctional multienzyme complex subunit beta)
- HDAC1 (histone deacetylase 1)
- HLA-DRB1 (major histocompatibility complex, class II, DR beta 1)
- HLA-DRB3 (major histocompatibility complex, class II, DR beta 3)
- HLA-DRB4 (major histocompatibility complex, class II, DR beta 4)
- HLA-DRB5 (major histocompatibility complex, class II, DR beta 5)
- IL2 (interleukin 2)
- IL4 (interleukin 4)
- IL7 (interleukin 7)
- INSIG1 (insulin induced gene 1)
- KIF20B (kinesin family member 20B)
- KIR2DL1 (killer cell immunoglobulin like receptor, two Ig domains and long cytoplasmic tail 1)
- KIR2DL2 (killer cell immunoglobulin like receptor, two Ig domains and long cytoplasmic tail 2)
- KIR2DL3 (killer cell immunoglobulin like receptor, two Ig domains and long cytoplasmic tail 3)
- KIR2DL4 (killer cell immunoglobulin like receptor, two Ig domains and long cytoplasmic tail 4)
- KIR2DL5A (killer cell immunoglobulin like receptor, two Ig domains and long cytoplasmic tail 5A)
- KIR2DL5B (killer cell immunoglobulin like receptor, two Ig domains and long cytoplasmic tail 5B)
- KIR2DP1 (killer cell immunoglobulin like receptor, two Ig domains pseudogene 1)
- KIR2DS1 (killer cell immunoglobulin like receptor, two Ig domains and short cytoplasmic tail 1)
- KIR2DS2 (killer cell immunoglobulin like receptor, two Ig domains and short cytoplasmic tail 2)
- KIR2DS3 (killer cell immunoglobulin like receptor, two Ig domains and short cytoplasmic tail 3)
- KIR2DS4 (killer cell immunoglobulin like receptor, two Ig domains and short cytoplasmic tail 4 (gene/pseudogene))
- KIR2DS5 (killer cell immunoglobulin like receptor, two Ig domains and short cytoplasmic tail 5)
- KIR3DL1 (killer cell immunoglobulin like receptor, three Ig domains and long cytoplasmic tail 1)
- KIR3DL2 (killer cell immunoglobulin like receptor, three Ig domains and long cytoplasmic tail 2)
- KIR3DL3 (killer cell immunoglobulin like receptor, three Ig domains and long cytoplasmic tail 3)
- KIR3DP1 (killer cell immunoglobulin like receptor, three Ig domains pseudogene 1)
- KIR3DS1 (killer cell immunoglobulin like receptor, three Ig domains and short cytoplasmic tail 1)
- LAMA2 (laminin subunit alpha 2)
- LCP2 (lymphocyte cytosolic protein 2)
- LONP2 (lon peptidase 2, peroxisomal)
- MAGI2 (membrane associated guanylate kinase, WW and PDZ domain containing 2)
- MAP3K7 (mitogen-activated protein kinase kinase kinase 7)
- MAPKAPK2 (MAPK activated protein kinase 2)
- MERTK (MER proto-oncogene, tyrosine kinase)
- MSH2 (mutS homolog 2)
- MYD88 (MYD88 innate immune signal transduction adaptor)
- NCOA7 (nuclear receptor coactivator 7)
- PAK1 (p21 (RAC1) activated kinase 1)
- PMP22 (peripheral myelin protein 22)
- PRKACA (protein kinase cAMP-activated catalytic subunit alpha)
- RAB40C (RAB40C, member RAS oncogene family)
- RAC2 (Rac family small GTPase 2)
- RBP4 (retinol binding protein 4)
- RDH16 (retinol dehydrogenase 16)
- RELA (RELA proto-oncogene, NF-kB subunit)
- SDC2 (syndecan 2)
- SLC35B2 (solute carrier family 35 member B2)
- SLC6A14 (solute carrier family 6 member 14)
- SOS1 (SOS Ras/Rac guanine nucleotide exchange factor 1)
- TNFRSF21 (TNF receptor superfamily member 21)
- TSC2 (TSC complex subunit 2)
- UGP2 (UDP-glucose pyrophosphorylase 2)
- VPS28 (VPS28 subunit of ESCRT-I)

Study: PMC6021240
